Organism: Mus musculus
Source: Enrichr library MGI Mammalian Phenotype 2017
Set type: genes associated with a phenotype

Genes (14):
- Tac1 (tachykinin 1)
- Trpv4 (transient receptor potential cation channel, subfamily V, member 4)
- Cald1 (caldesmon 1)
- Hpse2 (heparanase 2)
- Kcnma1 (potassium large conductance calcium-activated channel, subfamily M, alpha member 1)
- Htr3a (5-hydroxytryptamine (serotonin) receptor 3A)
- Krt7 (keratin 7)
- Chrnb4 (cholinergic receptor, nicotinic, beta polypeptide 4)
- Chrm3 (cholinergic receptor, muscarinic 3, cardiac)
- Upk2 (uroplakin 2)
- Fbn1 (fibrillin 1)
- Esr2 (estrogen receptor 2 (beta))
- Zfyve26 (zinc finger, FYVE domain containing 26)
- Chrna3 (cholinergic receptor, nicotinic, alpha polypeptide 3)

Gene set: MP:0010386 abnormal urinary bladder physiology
